Phenotype: Pseudopapilledema
Species: Homo sapiens
Database: Human Phenotype Ontology gene annotations
Description: Apparent optic disc swelling in the absence of increased intracranial pressure.
Identifier: HP:0000538
Parent terms: is a Abnormal optic disc morphology

Genes with this phenotype in their diseases (2):
- GATA3 (GATA binding protein 3): hypoparathyroidism-deafness-renal disease syndrome (OMIM:146255, 1/1)
- NLRP3 (NLR family pyrin domain containing 3): CINCA syndrome (ORPHA:1451, very frequent)
